Organism: Gallus gallus
Source: miEAA, miRBase Seed family mature

microRNAs (1):
gga-miR-1661

microRNA set: AGCAGAU
